Barx2 (BarH-like homeobox 2)
Mus musculus, TFLink, small-scale evidence

Targets (3):
- Acta2 (actin alpha 2, smooth muscle, aorta): inferred by curator [TRRUST]; PMID 29087512, 19269978
- L1cam (L1 cell adhesion molecule): inferred by curator [TRRUST]; PMID 10781615, 29087512, 9122247
- Pax1 (paired box 1): inferred by curator [TRRUST]; PMID 29087512, 19269978
